Organism: Mus musculus
Source: Alliance of Genome Resources disease annotations
Evidence codes: IEA electronic annotation

Associated genes (1):
- Abcc8 (ATP-binding cassette, sub-family C member 8): implicated via orthology, IEA based on ABCC8 (Hsa)

Disease: leucine-sensitive hypoglycemia of infancy
An amino acid metabolic disorder characterized by development of hypoglycemia after high-protein feedings or leucine infusion that has material basis in heterozygous mutation in the SUR1 gene on chromosome 11p15.1.
Identifier: DOID:0112262
Synonyms: leucine-induced hypoglycemia; LIH
Parent terms: is a autosomal dominant disease; is a amino acid metabolic disorder; is a hypoglycemia
